Factor: hb (hunchback)
Species: Drosophila melanogaster
Database: GTRD 18.06
Method: at least one ChIP-seq meta-cluster of the factor in the promoter, -1000 to +100 bp from the transcription start site

Bound genes (858):
28SrRNA-Psi:CR45853, ab, Ac78C, Ack-like, Actn, adp, Afg3l2, ago, AGO2, Agpat1, al, Aladin, AlaRS-m, Alh, alph, alpha-Man-IIa, Amt, Ance, Antp, apt, Arl4, Art1, Art4, asRNA:CR11538, asRNA:CR42547,
asRNA:CR43460, asRNA:CR43809, asRNA:CR44029, asRNA:CR44031, asRNA:CR44340, asRNA:CR45132, asRNA:CR45135, asRNA:CR45162, asRNA:CR45270, asRNA:CR45330, asRNA:CR45623, asRNA:CR45865, ast, ATbp, Atg1, Atg8a, Atox1, Atu, aurB, Axud1, B52, bab2, bard, bbx, BCL7-like,
beat-VI, Best2, blot, bmm, bnk, bon, bond, BORCS6, brat, Brd, brwl, Bsg, BTBD9, BtbVII, Bulli, bur, cad, CAH3, CaMKII, cas, CDK2AP1, Cdk5alpha, CenG1A, Cfp1, CG10055,
CG10147, CG10321, CG10948, CG10949, CG10979, CG11089, CG11357, CG11360, CG11362, CG11523, CG11601, CG11699, CG11885, CG11927, CG11964, CG12107, CG12177, CG12241, CG12391, CG12576, CG12693, CG12863, CG12974, CG12998, CG13204,
CG13287, CG13293, CG13465, CG1354, CG13603, CG13653, CG13692, CG13711, CG13716, CG13895, CG13917, CG1416, CG14185, CG14292, CG14322, CG14323, CG14325, CG14478, CG14505, CG14515, CG14621, CG14757, CG14860, CG14926, CG14937,
CG15160, CG15308, CG15382, CG15480, CG15625, CG15747, CG1578, CG15822, CG1620, CG16717, CG1677, CG16813, CG16815, CG16890, CG16894, CG17059, CG17078, CG17233, CG1824, CG18809, CG1910, CG2059, CG2145, CG2162, CG2201,
CG2444, CG2691, CG2889, CG2915, CG2924, CG30015, CG30183, CG30289, CG3097, CG31381, CG31624, CG31710, CG31809, CG32066, CG3222, CG32243, CG32263, CG32264, CG32485, CG3277, CG32772, CG33095, CG33096, CG33107, CG33111,
CG33635, CG33774, CG33932, CG33995, CG34015, CG34214, CG34266, CG34334, CG34408, CG3502, CG3919, CG4042, CG4101, CG42258, CG42404, CG42488, CG42507, CG42561, CG42762, CG43131, CG43245, CG43355, CG43725, CG4374, CG43901,
CG44000, CG44001, CG44290, CG44838, CG4611, CG4622, CG46320, CG4646, CG4679, CG4949, CG5004, CG5087, CG5114, CG5116, CG5131, CG5742, CG5888, CG5902, CG6340, CG6583, CG6700, CG6791, CG6937, CG6951, CG6983,
CG7029, CG7382, CG7484, CG7565, CG7707, CG7950, CG7985, CG8003, CG8031, CG8142, CG8298, CG8414, CG8773, CG8929, CG9391, CG9399, CG9485, CG9577, CG9663, CG9705, CG9784, CG9863, CG9921, CG9948, CheB93a,
cher, chif, chn, Chpf, Chsy, CIAPIN1, cib, cic, Cip4, Ciz1, ckn, cl, Clamp, Clc, cmb, cnc, Cnep1r2, corn, Corp, corto, COX5A, Cp110, cpa, Cph, Cpsf6,
CR34254, CR43217, croc, crok, Csp, csw, CtBP, cv-2, CycB3, CycT, Cyp4g1, Cyp6d5, cyr, D2hgdh, dac, Dark, dbr, dco, DCP2, Deaf1, DEF8, Dek, Der-1, Diap1, dikar,
DIP1, disco-r, djl, DMAP1, Dop2R, Dp, Dp1, Dph2, dpp, dpr4, Drak, Drat, Dref, drm, dsh, Dsp1, dup, dve, E(Pc), E(spl)m4-BFM, E(spl)m5-HLH, E(spl)malpha-BFM, E(z), eas, east,
Eato, ebd2, Ect3, Edem1, EDTP, eEF1beta, Egfr, egr, eIF4G1, eIF4G2, eIF4H1, Eip93F, Elba2, emc, EndoA, Ephrin, eRF1, Esp, eve, ewg, fand, FBgn0001981, FBgn0003328, FBgn0026370, FBgn0036660,
FBgn0037645, FBgn0259704, FBgn0259705, FBgn0259979, FBgn0264751, Fbxl7, fdl, Fibp, Fim, Fitm, fliI, fog, FoxK, fry, fs(1)h, Fs(2)Ket, ftz, fy, fz, fzr, Gasp, gcm2, GCS2beta, gish, Gk2,
Gli, glo, Glut4EF, GlyRS, Gp150, Gprk2, Gr5a, grh, gro, Grp170, grsm, Gug, hb, heca, Hel25E, heph, Hex-A, HipHop, hkb, HmgD, Hmt4-20, homer, Hrb27C, Hrb87F, Hrb98DE,
hrg, Hsc70-4, hth, hydra, hyx, hzg, IFT46, Ilp3, imd, Imp, Indy, insv, Invadolysin, iPLA2-VIA, Ir60b, ITP, jigr1, jing, KdelR, kdn, kibra, kkv, Klp10A, kni, Kpc2,
Kr, KrT95D, ktub, l(1)10Bb, l(1)sc, l(3)L1231, Lam, lap, larp, lawc, Ldh, Letm1, LeuRS-m, lilli, Lim1, lin-28, link, Liprin-alpha, lmd, lncRNA:bxd, lncRNA:CR32027, lncRNA:CR33963, lncRNA:CR43130, lncRNA:CR43617, lncRNA:CR43654,
lncRNA:CR43656, lncRNA:CR43887, lncRNA:CR43939, lncRNA:CR43940, lncRNA:CR43949, lncRNA:CR43950, lncRNA:CR44034, lncRNA:CR44082, lncRNA:CR44206, lncRNA:CR44220, lncRNA:CR44292, lncRNA:CR44505, lncRNA:CR44513, lncRNA:CR44529, lncRNA:CR44556, lncRNA:CR44590, lncRNA:CR44619, lncRNA:CR44621, lncRNA:CR44655, lncRNA:CR44677, lncRNA:CR44712, lncRNA:CR44718, lncRNA:CR44723, lncRNA:CR44764, lncRNA:CR44766,
lncRNA:CR44809, lncRNA:CR44813, lncRNA:CR44831, lncRNA:CR44845, lncRNA:CR44885, lncRNA:CR44937, lncRNA:CR44966, lncRNA:CR44974, lncRNA:CR44991, lncRNA:CR44993, lncRNA:CR45153, lncRNA:CR45169, lncRNA:CR45293, lncRNA:CR45386, lncRNA:CR45400, lncRNA:CR45533, lncRNA:CR45595, lncRNA:CR45608, lncRNA:CR45610, lncRNA:CR45725, lncRNA:CR45759, lncRNA:CR45900, lncRNA:CR45911, lncRNA:CR45915, lncRNA:CR46006,
lncRNA:CR46113, lncRNA:CR46238, lncRNA:CR46257, lncRNA:CR46336, lncRNA:iab4, lncRNA:iab8, lncRNA:marge, Lnk, lobo, loco, lola, lov, Lrt, Mabi, mAChR-A, mam, mamo, mars, mas, Mat89Ba, mbc, Mcm10, Mcm5, MED24, MED6,
mei-P26, MESR4, Mettl3, mGluR, Mgtor, MICU1, mid, milt, mip130, mip40, miple2, mir-13a, mir-13b-1, mir-2c, mir-4962, mir-4971, mir-92a, mir-967, mir-980, mirr, mod(mdg4), mRpL2, mRpL43, mRpL52, mRpS31,
mRpS6, Mrtf, msb1l, Msp300, MTA1-like, mtgo, mth, muc, mus301, mxt, Myo10A, mys, Naa80, nab, Nadk1a, Naprt, ncm, ND-13A, ND-20, ND-49, ND-B16.6, Nek2, Nepl7, nero, NetA,
Neu2, neur, Nhe1, Nhe3, NimC4, Nin, noc, nocte, Non2, Not1, Nrt, nrv2, nub, Nup98-96, Oatp58Dc, oc, orion, Orp8, p47, Paip1, PAN3, Panx, Patsas, pb, PCB,
Pde11, pdgy, Pdk1, peb, Pex19, Pfrx, ph-p, Phf7, Pif1A, Pif1B, PIG-B, PIG-Wb, Pitslre, Plc21C, Pngl, PNPase, pnr, pnt, PolE1, Polr1D, Polr2A, Polr2G, Polr3F, Polr3K, Pop5,
Ppa, pre-lola-G, pre-mod(mdg4)-AB, pre-mod(mdg4)-AD, pre-mod(mdg4)-AE, pre-mod(mdg4)-C, pre-mod(mdg4)-E, pre-mod(mdg4)-U, pre-mod(mdg4)-V, pre-mod(mdg4)-W, pre-mod(mdg4)-X, pre-mod(mdg4)-Y, pros, Psc, Psi, PSMG1, psq, Pten, Ptpmeg, pum, Pus1, pyd, PyK, pzg, Rab40,
Rab5, Rac2, Rad60, RanBPM, ras, Rbbp5, Rbcn-3B, Rbfox1, Reph, retn, Rga, Rgl, Rh5, rho-7, Rho1, RhoGAPp190, rib, rin, Ripalpha, Rme-8, RN-tre, Rnf146, Roc1a, rod, RpL13,
RpL18A, RpL22, RpL7, Rpn8, Rpp14a, Rpp20, rpr, RpS5a, Rubicon, rudhira, run, S6kII, sala, salm, salr, Sam-S, Samuel, Sap130, Sbds, sc, sca, scaRNA:MeU5-G38, Scgalpha, scny, scyl,
SdhAL, sdt, Sec16, Sec23, Sema1b, Ser, Set1, Set8, Setx, Sfp70A4, sgg, shep, shn, SIDL, sif, simj, siz, skd, SkpA, sli, Slik, sm, SmB, smg, Smg5,
Smr, SNF4Agamma, snoRNA:185, snoRNA:Dek-a, snoRNA:Me18S-G1952, snoRNA:Me28S-C3227a, snoRNA:Me28S-C3227b, snoRNA:Me28S-U1848, snoRNA:Psi18S-301, snoRNA:Psi18S-525a, snoRNA:Psi28S-1180, snRNA:U2:38ABb, snRNA:U6:96Ab, snRNA:U6:96Ac, Sox102F, Sox21a, Spc25, spen, spir, spn-A, sqd, sqz, Src64B, Sry-alpha, Ssb-c31a,
Stam, Stat92E, step, stet, stwl, sty, Su(H), Su(P), Su(var)205, Su(z)2, Svil, Sxl, Synd, Syp, TAF1B, Taf4, Tailor, tal-1A, tal-2A, tal-3A, tal-AA, Tango5, tara, Task7, Tcs1,
Tdrd3, Ten-a, Tet, TfAP-2, Tfb4, ThrRS, Tis11, tkv, TM9SF2, tna, toc, Toll-6, toy, TpnC73F, trbd, trbl, Tre1, Treh, Trf4-1, trh, Trl, trn, tRNA:Ala-AGC-2-8, tRNA:Ala-TGC-1-1, tRNA:Ala-TGC-2-1,
tRNA:Arg-ACG-1-1, tRNA:Asn-GTT-1-1, tRNA:Asn-GTT-1-2, tRNA:Gln-CTG-2-5, tRNA:Glu-CTC-3-9, tRNA:Glu-TTC-1-4, tRNA:iMet-CAT-1-1, tRNA:iMet-CAT-1-3, tRNA:Leu-CAG-1-5, tRNA:Leu-CAG-1-6, tRNA:Ser-AGA-2-1, tRNA:Ser-AGA-3-1, tRNA:Thr-CGT-1-2, tRNA:Thr-CGT-1-3, tRNA:Thr-TGT-2-2, tRNA:Tyr-GTA-1-3, Trp1, Trx2, Tsp42Ed, Tsp42Ee, tty, tutl, twi, Ubc2, Ubc6,
Ucp4A, Ufm1, Ugt316A1, Unc-115a, unc-119, Unr, usp, Usp2, Usp5, velo, vg, Vha100-2, Vha68-2, vlc, Vml, wake, wap, wb, Wbp2, wcy, Wdr62, wech, x16, Xe7, XNP,
Xrp1, yellow-e2, yin, Zdhhc8, zen, zen2, zfh1, zld
